Curated Gene Ontology annotations of one organism
Evidence codes: ISS sequence or structural similarity

plasma membrane (cellular component, GO:0005886)
- penA (Probable peptidoglycan D,D-transpeptidase PenA): located in, ISS

peptidoglycan glycosyltransferase activity (molecular function, GO:0008955)
- mrcA (Penicillin-binding protein 1A): enables, ISS

serine-type D-Ala-D-Ala carboxypeptidase activity (molecular function, GO:0009002)
- penA: enables, ISS
- mrcA: enables, ISS

Organism: Neisseria flavescens
